HOXB7 (homeobox B7)
Homo sapiens, ChEA3, GTEx co-expression library

Content: the 300 genes whose expression follows the factor's most closely across GTEx samples

Co-expressed genes (300):
HOXB6, HOXB5, HOXA-AS3, HOXA6, LRRC19, NHERF4, PRR15, CASP7, HOXB9, AOC1, SLC25A24, ANKRD40CL, CDH17, GUCY2C, TUBAL3, ISX, CDX1, MISP, BAIAP2L2, USH1C, TINAG, RETSAT, CDC42EP5, ATOH1, HOXD8,
PRELID2, TMEM37, VIL1, EPS8L3, CLRN3, PHGR1, GPA33, PPP1R14D, CDX2, MYO7B, PPARG, HHLA2, URAD, LGALS3, BPNT1, ACSL5, SLC51B, CDKN2B-AS1, MUC2, HSD11B2, CASP6, LIMA1, MYO1A, CLCA1, PLS1,
HEPACAM2, CLDN15, AMN, HOXB-AS1, GUCA2A, KRT20, LINC01843, LGALS4, CHST5, LINC02000, DSG2, DGAT1, MUC13, LINC02313, LINC00974, TLCD2, CDHR5, UGT2A3, ZG16, HOXB3, TMIGD1, TSPAN8, MVP, HSD17B11, TMEM253,
ENTPD8, BTNL3, RXFP4, PYY, EPCAM, DAB2, DQX1, AKR1C3, SATB2, MTMR11, HOXD3, ANKS4B, PEPD, SMIM31, SLC25A1, LINC02441, PLEKHG6, HOXD4, SLC67A1-AS, HOXA7, UGT2B17, CD164, SLC39A4, HNF4G, ERAP1,
UGT1A10, PTPRH, SEC11A, GUCA2B, IHH, ENPEP, AGR3, MEP1A, TLR3, ABHD14B, CD2AP, MARVELD3, TBX10, PDE9A, MGAT4B, HOXA3, HOXB8, PARP4, HTR3E, CTSA, MOGAT3, PCSK5, SLC35A3, BCL2L15, CLDN3,
MUC3A, LRRC75A, TDP2, SELENOP, TSPAN1, PLCB3, TMEM236, SRPX, FOXH1, CD300LG, RETNLB, TCN2, DPP4, ADGRL4, XPNPEP2, TMEM135, CRYZL2P, BEST4, COXFA4L3, MAOA, DDC, EPHB2, ANPEP, AIFM2, NR1H3,
GBP3, B3GALT5, ETHE1, FABP2, APOBEC1, SLC66A1LP, FUCA2, SLC44A4, CES2, FRYL, NXPE4, CYYR1, MDFIC, SLC26A2, HECTD3, UBE2O, RARS2, ACSS2, GIPC2, FCGRT, NOX1, LINC02237, ST6GALNAC1, SLC26A3, CDHR2,
ADTRP, GPR35, NAALADL1, TPSG1, PNPLA2, VDR, FAM241A, ANXA13, VSIG10, SLC23A3, NXPE1, PIGR, FABP1, SLC13A1, HEPH, HOXD1, TGFBR2, HOXA5, B4GALNT2, MGST1, CLDN23, TRARG1, SACK1E, TMEM87B, GPR153,
BEST2, PAX4, CIDEC, NXPE2, C11orf86, FUCA1, TOM1L2, TIMP4, ARHGAP17, SCIN, LASP1, SELENBP1, APOL6, ADAMTS12, CARD10, LRRC31, MYL12B, CD36, PLOD3, GLOD5, SLC6A19, GCNT3, C3orf85, EIF4EBP2, STAT5A,
GAL3ST2, SATB2-AS1, PRORY, CLDN7, RPLP2, UVRAG, NHEJ1, TRPM4, ANKDD1B, RDH5, ENPP3, ASPH, EPS8, TSPAN15, MIER3, RHOC, PRELID3B, PAQR5, FABP4, GNG12, ARFIP1, VKORC1L1, TCF7L2, ARR3, DRAM2,
RAP1B, TGOLN2, SMIM24, ECHDC1, APPL2, LIPE-AS1, AGPAT2, SLC13A2, DDR2, ERICH4, MUC12, TMEM139, LEPROT, SLC35B3, HOXA2, ENTPD5, LINC01133, PXDN, PDE8A, CA7, IDH1, SEMA3G, CPM, KRT8, OTOP2,
PAPSS2, CALML4, EFNB1, GNG11, FXYD3, ANGPTL2, ALPI, LINC02202, TMEM44, HOXB4, RNF125, AQP7, KYAT1, CEACAM7, MEP1B, CPT1A, MAN1A1, NRP1, LINC01648, CRK, TEP1, HKDC1, GPD1, HNF4A, BTNL9
